LCE3C (Homo sapiens): relations recorded in curated interaction databases

LCE3C interacts with ADAMTSL4 (IntAct/BioGRID) [PMID 25416956, 32296183]; ALPP (IntAct/BioGRID) [PMID 32296183]; CHIC2 (IntAct/BioGRID) [PMID 32296183]; CYP21A2 (IntAct/BioGRID) [PMID 32296183]; CYSRT1 (IntAct/BioGRID) [PMID 32296183]; EFEMP2 (IntAct/BioGRID) [PMID 25416956]; GRN (IntAct/BioGRID) [PMID 32296183]; HOXA1 (IntAct/BioGRID) [PMID 32296183]; KPRP (IntAct/BioGRID) [PMID 32296183]; KRT31 (IntAct/BioGRID) [PMID 32296183]; KRTAP1-1 (IntAct/BioGRID) [PMID 32296183]; KRTAP1-3 (IntAct/BioGRID) [PMID 32296183]; KRTAP10-1 (BioGRID) [PMID 32296183]; KRTAP10-11 (IntAct/BioGRID) [PMID 32296183]; KRTAP10-3 (BioGRID) [PMID 25416956]; KRTAP10-5 (IntAct/BioGRID) [PMID 25416956, 32296183]; KRTAP10-7 (IntAct/BioGRID) [PMID 32296183]; KRTAP10-8 (IntAct/BioGRID) [PMID 25416956, 32296183]; KRTAP10-9 (IntAct/BioGRID) [PMID 25416956, 32296183]; KRTAP11-1 (IntAct/BioGRID) [PMID 32296183]; KRTAP12-3 (IntAct/BioGRID) [PMID 32296183]; KRTAP17-1 (IntAct/BioGRID) [PMID 32296183]; KRTAP2-3 (BioGRID) [PMID 32296183]; KRTAP2-4 (IntAct/BioGRID) [PMID 32296183]; KRTAP3-2 (IntAct/BioGRID) [PMID 25416956, 32296183].
LCE3C interacts with KRTAP3-3 (IntAct/BioGRID) [PMID 25416956]; KRTAP4-1 (IntAct/BioGRID) [PMID 32296183]; KRTAP4-11 (IntAct/BioGRID) [PMID 32296183]; KRTAP4-12 (IntAct/BioGRID) [PMID 32296183]; KRTAP4-2 (IntAct/BioGRID) [PMID 25416956, 32296183]; KRTAP4-4 (IntAct/BioGRID) [PMID 32296183]; KRTAP4-5 (IntAct/BioGRID) [PMID 32296183]; KRTAP5-11 (IntAct/BioGRID) [PMID 32296183]; KRTAP5-2 (IntAct/BioGRID) [PMID 32296183]; KRTAP5-3 (IntAct/BioGRID) [PMID 32296183]; KRTAP5-4 (IntAct/BioGRID) [PMID 32296183]; KRTAP5-6 (IntAct/BioGRID) [PMID 32296183]; KRTAP5-9 (IntAct/BioGRID) [PMID 25416956, 32296183]; KRTAP6-3 (BioGRID) [PMID 32296183]; KRTAP9-2 (IntAct/BioGRID) [PMID 32296183]; KRTAP9-3 (IntAct/BioGRID) [PMID 32296183]; KRTAP9-4 (IntAct/BioGRID) [PMID 25416956]; LCE1B (IntAct/BioGRID) [PMID 32296183]; MDFI (IntAct/BioGRID) [PMID 32296183]; NBPF19 (BioGRID) [PMID 32296183]; NOTCH2NLA (IntAct/BioGRID) [PMID 25416956, 32296183]; NOTCH2NLC (IntAct) [PMID 32296183]; PCSK5 (IntAct/BioGRID) [PMID 25416956, 32296183]; PLSCR1 (IntAct/BioGRID) [PMID 25416956]; RGS17 (IntAct/BioGRID) [PMID 25416956].
LCE3C interacts with RGS20 (IntAct/BioGRID) [PMID 32296183]; SPRY1 (IntAct/BioGRID) [PMID 32296183]; SPRY2 (IntAct/BioGRID) [PMID 25416956]; TRIM42 (IntAct/BioGRID) [PMID 32296183]; TSPAN4 (IntAct/BioGRID) [PMID 32296183]; ZNF655 (IntAct/BioGRID) [PMID 32296183].